# ICD10:Q44

Organism: Homo sapiens
Source: DISEASES (Jensen lab), knowledge channel; confidence from 1 to 5

Genes annotated directly (3):
- JAG1 (jagged canonical Notch ligand 1): confidence 5, MedlinePlus
- NOTCH2 (notch receptor 2): confidence 5, MedlinePlus
- ABCA2 (ATP binding cassette subfamily A member 2): confidence 5, MedlinePlus
